Organism: Macaca mulatta
Source: Gene Ontology annotations
Aspect: biological process
Evidence codes: IEA electronic annotation

Genes annotated directly (3):
- ANK2 (ankyrin 2): involved in, IEA
- RYR2 (ryanodine receptor 2): involved in, IEA
- GJA5 (gap junction protein alpha 5): involved in, IEA

GO term: regulation of atrial cardiac muscle cell action potential
Any process that modulates the frequency, rate or extent of action potential creation, propagation or termination in an atrial cardiac muscle cell contributing to the regulation of its contraction. This typically occurs via modulation of the activity or expression of voltage-gated ion channels.
Identifier: GO:0098910
Parent terms: is a regulation of cardiac muscle cell contraction; is a regulation of cardiac muscle cell action potential; is a regulation of cardiac conduction
Regulates: regulates atrial cardiac muscle cell action potential
